# autosomal recessive nonsyndromic deafness 32

Organism: Homo sapiens
Source: Rat Genome Database disease ontology annotations
Evidence codes: EXP inferred from experiment; IAGP association of genotype and phenotype; ISS sequence or structural similarity

An autosomal recessive nonsyndromic deafness that is characterized by prelingual onset with severe to profound, stable hearing loss and male infertility in some affected men that has material basis in mutation in the CDC14A gene on chromosome 1p21.2.

Genes annotated directly (1):
- CDC14A (cell division cycle 14A): EXP from CTD PMID:27259055; IAGP from OMIM; IAGP from ClinVar PMID:24033266; 3 more

Identifier: DOID:0110491
Synonyms: autosomal recessive deafness 105; autosomal recessive deafness 32; autosomal recessive deafness 32, with or without immotile sperm; autosomal recessive nonsyndromic deafness 105; AUTOSOMAL RECESSIVE NONSYNDROMIC HEARING LOSS 32; CDC14A-RELATED CONDITION
Parent terms: is a autosomal recessive nonsyndromic deafness
